Set: HEL9217_HAEMATOPOIETIC_AND_LYMPHOID_TISSUE
Species: Homo sapiens
Database: Harmonizome dataset CCLE Cell Line Proteomics
Description: Acute Myeloid Leukemia cell line (Cancer Cell Line Encyclopedia)
Link: https://depmap.org/portal/cell_line/HEL9217_HAEMATOPOIETIC_AND_LYMPHOID_TISSUE
Set type: cell line
Association: gene-cell line associations by differential expression of genes across cell lines
Measurement: protein expression by mass spectrometry

Genes (323):
INSR, FERMT1, CEBPB, EFHD1, EPHA7, CNTN1, GPX8, ARHGAP12, EEPD1, NOL3, TSC22D3, ALDH1A2, HMGA2, HIBADH, SLC30A7, CAMK2D, RBM47, VASN, CLK2, INAVA, RBL1, CDC42BPG, SLC6A8, ITFG1, AFAP1L1,
TVP23C, LRIG3, E2F3, RGS3, ST7, CPNE8, SCEL, MYH10, TCTN3, MRPS6, TOR1B, FAM3A, HSD17B12, FRA10AC1, GFUS, PPP1R12A, STX3, POP1, MDH2, SLC25A16, TMBIM1, CCN1, RRAS, SREBF2, GNG5,
HTATSF1, TRPM4, LPIN2, COX7B, TOM1, GRHPR, ARMCX2, CDKN2A, C9orf40, DGCR8, YWHAG, MARVELD3, PDLIM4, TCF7L2, SPG21, BCAP31, HDHD5, IGHM, PRUNE1, BTN3A2, SRCAP, TMEM184B, XPO6, SRPK2, ENTPD6,
PCBP2, SQOR, CAV1, FMR1, REXO4, ZWINT, FBXO28, DPH7, SERPINB5, CFB, MRPS25, AIFM2, TTL, DENND10, GTF2H5, NOL8, NCEH1, TSPAN9, APOB, YIPF3, EMC4, CAND2, LTBR, UCHL3, SNTA1,
RHPN2, RESF1, FAM32A, VCAM1, THBS3, AKR1A1, KIF13A, ZCCHC7, NUP35, SOD2, DGKH, MND1, COX7C, PRPS2, CCDC77, KCTD12, SLC31A1, CEP128, EME1, ABCB8, FGFR2, RPS24, CTSV, ENPP1, U2AF2,
TNPO1, UBXN4, CAMK2G, ANKS1B, RASA1, ZGPAT, TRIM33, RHBDF2, S100A11, RPS7, BAHD1, PDCL3, AHNAK2, PRMT1, LUC7L, FRMPD3, PVR, FABP3, FGFRL1, RFLNB, SLC38A7, MAGT1, PAK6, UBAP2L, TNC,
ROCK2, PUM3, PTGES, STBD1, EXPH5, PCDH1, AZI2, MOSPD2, MPZL2, VDAC3, VDAC1, RIC1, MTMR1, HEXA, MIPEP, PITX3, DNLZ, SLC39A1, FIGNL1, NDUFA9, OCLN, TSFM, RTF1, HMGXB4, RBM27,
CMIP, INTS12, TFB2M, MPDZ, HSPBP1, SIRT5, RDH14, ANKRD39, LYSMD3, TRUB1, NSUN3, H6PD, VAMP2, HSPA1L, LIN52, UGDH, PRKCA, PRKAR1A, TEX2, RPL23A, SCFD2, ZRANB2, NECTIN2, HSD17B8, UQCR10,
BCCIP, DDX54, TLN2, SRSF6, BPHL, FRYL, SMARCD3, MMUT, UQCRC2, MAP1A, DSE, RANBP10, ARL6IP6, RAE1, PLEKHA4, CST7, CNPY4, ASNS, RNGTT, DKK3, SGTA, RRN3, EEFSEC, DDX19A, RPAP2,
SPATS2L, ABCD3, TMEM98, TMEM87A, EGFR, FAM111B, HSPG2, RTN4IP1, ARHGAP31, ALKBH8, MTPAP, RPP30, PBRM1, BCAT2, SAMHD1, RBAK, SPC24, RAD23B, SPART, DEGS1, PRP4K, ZMAT5, KIAA0319L, DNPEP, GMPPB,
ZC3H14, UCHL1, BAIAP2, NECTIN4, PRKACB, KHDC4, KRT4, PIGR, SNX2, MPC1, MISP, SLC25A24, NDUFS2, MAP3K2, COPS5, SSR3, ATP6AP1, NPTXR, TRIM47, DPEP1, SDCBP, MTOR, ABCC3, COX6C, KCTD18,
ODF1, PDE1C, WIPF2, EPHA5, H1-10, RASAL2, GNAQ, ICMT, B3GALT6, CAV2, IMMT, DPYSL5, GGACT, SLC38A10, HIP1R, RTCB, NIPSNAP3A, ALDH18A1, CLCN5, NIPSNAP2, THOC7, SAFB2, MAPDA, ATP1A3, PFDN6,
TRAPPC6A, SURF2, PREB, ZC3HAV1, VPS28, RPTOR, TRIM8, TXNDC11, VPS29, CTR9, RUFY2, DESI1, CD70, CLSTN3, PDIA5, VPS11, DCAF13, HBS1L, TSPAN15, CLINT1, NQO1, JPH2, MBTD1
